regulation of fever generation
Gallus gallus, Gene Ontology annotations

Any process that modulates the rate or extent of fever generation.

Identifier: GO:0031620
Synonyms: regulation of pyrexia
Parent terms: is a regulation of acute inflammatory response; is a regulation of heat generation
Regulates: regulates fever generation
Child terms with annotated genes: positive regulation of fever generation (2)
Aspect: biological process
Evidence codes: IMP mutant phenotype

Genes annotated directly (1):
- HSF3 (heat shock factor protein 3): involved in, IMP PMID:24055475

Further genes annotated to more specific terms (2):
TNFRSF11A, TNFSF11
